HIP1
Homo sapiens, miEAA, NPInter mature

microRNAs (7):
- hsa-miR-216a-3p
- hsa-miR-27a-3p
- hsa-miR-1245a
- hsa-miR-3681-3p
- hsa-miR-27b-3p
- hsa-miR-128-3p
- hsa-miR-342-3p
